Organism: Homo sapiens
Source: MSigDB 2026.2.Hs, GO biological process

Members (265):
ABCC9, ACOD1, AGBL4, AGBL5, AICDA, AIM2, AIMP1, AKAP1, APOBEC3A, APOBEC3B, APOBEC3C, APOBEC3D, APOBEC3F, APOBEC3G, APOBEC3H, ATAD3A, ATG12, ATG16L1, ATG5, ATG7, AZI2, AZU1, BCL2, BCL2L1, BNIP3,
BNIP3L, BPIFA1, BST2, C1QBP, CARD8, CASP1, CD207, CGAS, CHMP3, CLPB, CNOT7, CXADR, CXCL10, DDIT4, DDX56, DDX60, DDX60L, DHX15, DHX16, DHX35, DHX58, DHX9, DTX3L, DUOX1, DUS2,
EIF2AK2, EIF2AK4, ELMOD2, ERCC6, EXOSC4, EXOSC5, F2RL1, FADD, FCN3, FOXP3, G3BP1, GARIN5A, GBP2, GBP5, GBP7, HDAC6, HERC5, HERC6, HSP90AA1, HYAL2, IFI16, IFI27, IFI44L, IFI6, IFIH1,
IFIT1, IFIT1B, IFIT2, IFIT3, IFIT5, IFITM1, IFITM2, IFITM3, IFNA2, IFNAR2, IFNB1, IFNE, IFNL1, IFNL2, IFNL3, IFNL4, IFNLR1, IFT54, IKBKE, IL12B, IL12RB1, IL1B, IL21, IL23A, IL23R,
IL6, ILRUN, IRF1, IRF2, IRF3, IRF5, IRF7, IRGM, ISG15, ISG20, ITCH, KAT2A, LILRB1, LYST, MAP3K14, MARCHF2, MAVS, MBL2, MICA, MICB, MID2, MIR130A, MIR141, MIR26B, MIR30C1,
MLKL, MMP12, MORC3, MOV10, MUL1, MX1, MX2, MYD88, MYO1F, NCBP1, NCBP3, NCK1, NDUFAF4, NFKBIZ, NLRC5, NLRP1, NLRP6, NLRP9, NMB, NMBR, NT5C2, NT5C3A, OAS1, OAS2, OAS3,
OASL, OPRK1, OTUD4, PARP9, PBLD, PCBP2, PDE12, PHB1, PHB2, PLA2G10, PLSCR1, PMAIP1, PML, PPARA, PPM1B, PQBP1, PRF1, PRKRA, PTPRC, PYCARD, RAB2B, RELA, RIGI, RIPK3, RNASE2,
RNASE6, RNASEL, RNF135, RNF185, RNF216, RNF26, RPSA, RSAD2, RTP4, SAMHD1, SELENOK, SENP7, SERINC3, SERINC5, SETD2, SFTPD, SHFL, SIN3A, SKP2, SLFN11, SLFN13, SMARCA5, STAT1, STAT2, STING1,
SYK, TANK, TARBP2, TBK1, TBKBP1, TLR2, TLR3, TLR7, TLR8, TLR9, TMEM120A, TNF, TNFAIP3, TOMM70, TRAF3, TRAF3IP2, TRAF3IP3, TRAF6, TRIM10, TRIM11, TRIM13, TRIM14, TRIM15, TRIM21, TRIM22,
TRIM25, TRIM26, TRIM27, TRIM28, TRIM31, TRIM32, TRIM35, TRIM41, TRIM44, TRIM5, TRIM52, TRIM56, TRIM59, TRIM6, TRIM62, TRIM65, TRIM7, TRIM8, TTC4, UAP1, UBE2N, UBE2W, UBL7, USP17L2, USP18,
USP20, USP27X, USP29, USP44, USP7, VAPB, ZBP1, ZC3H12A, ZCCHC3, ZDHHC1, ZDHHC11, ZDHHC11B, ZMPSTE24, ZMYND11, ZNFX1

Gene list: GOBP_DEFENSE_RESPONSE_TO_VIRUS
defense response to virus
Exact source: GO:0051607
